# Andersen Tawil syndrome

Organism: Homo sapiens
Source: Enrichr library Rare Diseases GeneRIF Gene Lists
Set type: genes associated with a disease
Resource: https://www.ncbi.nlm.nih.gov/gene/about-generif

Genes (83):
- ABCB11 (ATP binding cassette subfamily B member 11)
- ADIPOQ (adiponectin, C1Q and collagen domain containing)
- ADRB2 (adrenoceptor beta 2)
- AHSG (alpha 2-HS glycoprotein)
- AKT1 (AKT serine/threonine kinase 1)
- APOE (apolipoprotein E)
- ATP13A2 (ATPase cation transporting 13A2)
- ATXN2 (ataxin 2)
- BAP1 (BRCA1 associated deubiquitinase 1)
- BTG1 (BTG anti-proliferation factor 1)
- C5 (complement C5)
- C9orf72 (C9orf72-SMCR8 complex subunit)
- CCL2 (C-C motif chemokine ligand 2)
- CD36 (CD36 molecule (CD36 blood group))
- CDH17 (cadherin 17)
- CXCL8 (C-X-C motif chemokine ligand 8)
- CYP21A2 (cytochrome P450 family 21 subfamily A member 2)
- DENND1A (DENN domain containing 1A)
- EIF4A3 (eukaryotic translation initiation factor 4A3)
- FBN1 (fibrillin 1)
- FOXP3 (forkhead box P3)
- G6PC2 (glucose-6-phosphatase catalytic subunit 2)
- GNB3 (G protein subunit beta 3)
- GRHL3 (grainyhead like transcription factor 3)
- GYS1 (glycogen synthase 1)
- HBA1 (hemoglobin subunit alpha 1)
- HRAS (HRas proto-oncogene, GTPase)
- IDH1 (isocitrate dehydrogenase (NADP(+)) 1)
- IDH2 (isocitrate dehydrogenase (NADP(+)) 2)
- IL6 (interleukin 6)
- IRF6 (interferon regulatory factor 6)
- IRS1 (insulin receptor substrate 1)
- KCND2 (potassium voltage-gated channel subfamily D member 2)
- KCND3 (potassium voltage-gated channel subfamily D member 3)
- KCNE5 (potassium voltage-gated channel subfamily E regulatory subunit 5)
- KCNH2 (potassium voltage-gated channel subfamily H member 2)
- KCNJ2 (potassium inwardly rectifying channel subfamily J member 2)
- KCNJ5 (potassium inwardly rectifying channel subfamily J member 5)
- KCNQ1 (potassium voltage-gated channel subfamily Q member 1)
- KEAP1 (kelch like ECH associated protein 1)
- LAT (linker for activation of T cells)
- LETM1 (leucine zipper and EF-hand containing transmembrane protein 1)
- LRP5 (LDL receptor related protein 5)
- MET (MET proto-oncogene, receptor tyrosine kinase)
- MIF (macrophage migration inhibitory factor)
- MKKS (MKKS centrosomal shuttling protein)
- MLH1 (mutL homolog 1)
- MLH3 (mutL homolog 3)
- MT-TL1 (mitochondrially encoded tRNA leucine 1 (UUA/G))
- NAMPT (nicotinamide phosphoribosyltransferase)
- NEFL (neurofilament light chain)
- NFE2L2 (NFE2 like bZIP transcription factor 2)
- NOG (noggin)
- NPPA (natriuretic peptide A)
- NSD2 (nuclear receptor binding SET domain protein 2)
- PDCD6 (programmed cell death 6)
- PIKFYVE (phosphoinositide kinase, FYVE-type zinc finger containing)
- PLAUR (plasminogen activator, urokinase receptor)
- PON1 (paraoxonase 1)
- PPARG (peroxisome proliferator activated receptor gamma)
- PTGS2 (prostaglandin-endoperoxide synthase 2)
- PTPN11 (protein tyrosine phosphatase non-receptor type 11)
- PUF60 (poly(U) binding splicing factor 60)
- RUNX1 (RUNX family transcription factor 1)
- RYR2 (ryanodine receptor 2)
- SCN1B (sodium voltage-gated channel beta subunit 1)
- SCN5A (sodium voltage-gated channel alpha subunit 5)
- SFTPD (surfactant protein D)
- SGK3 (serum/glucocorticoid regulated kinase family member 3)
- SMAD4 (SMAD family member 4)
- SOD1 (superoxide dismutase 1)
- SPAST (spastin)
- STING1 (stimulator of interferon response cGAMP interactor 1)
- TARDBP (TAR DNA binding protein)
- TBC1D4 (TBC1 domain family member 4)
- TBK1 (TANK binding kinase 1)
- TCIRG1 (T cell immune regulator 1, ATPase H+ transporting V0 subunit a3)
- TNF (tumor necrosis factor)
- TNFRSF11B (TNF receptor superfamily member 11b)
- TOE1 (target of EGR1, exonuclease)
- TP63 (tumor protein p63)
- TRPM4 (transient receptor potential cation channel subfamily M member 4)
- TTR (transthyretin)
